Regulator: Trrap (transformation/transcription domain-associated protein)
Species: Mus musculus
Database: RegNetwork

Targets (5):
- Ep400 (E1A binding protein p400)
- Esrrb (estrogen related receptor, beta)
- Pou5f1 (POU domain, class 5, transcription factor 1)
- Rnf2 (ring finger protein 2)
- Tfcp2l1 (transcription factor CP2-like 1)
